meticillin
Homo sapiens, Probes & Drugs

Targets (11):
- MECA: inhibitor
- PBP1B: inhibitor
- PBP2: inhibitor; drug target
- PBP2A: inhibitor
- PBP3: inhibitor
- PBP4: inhibitor; drug target
- PBPA: inhibitor
- PBPF: inhibitor; drug target
- PDE3A (phosphodiesterase 3A): biochemical pActivity 5.55
- PENA: inhibitor
- PTGS1 (prostaglandin-endoperoxide synthase 1): biochemical pActivity 4.72
